Organism: Mus musculus
Source: RegNetwork

Targets (222):
Abi1, Acsl3, Acvr1c, Adamtsl3, Adgrl3, Aff4, Agap1, Amd2, Amigo1, Amot, Ankrd40, Ap1s2, Apc, App, Arid2, Arih1, Arl4a, Armc8, Ash1l, Atf2, Atg3, Atl1, Atp11a, Atp2a2, Azi2,
Baz2a, Bcl11a, Bcl2, Bcl2l2, Bicd2, Bmpr1b, Braf, Brd1, Brd10, Brd4, Cadm2, Camk2g, Canx, Cdk19, Cep170, Chd9, Cited2, Cnn3, Cnot4, Cntn3, Cntn4, Ctdspl2, Ctnnd2, Cyrib, Daam1,
Dab2ip, Dagla, Ddx3x, Dhx15, Dicer1, Dlgap4, Dst, Dtna, E2f1, Eif4e, Elavl2, Elavl4, Elf2, Elmod1, Enah, Epc1, Epc2, Etl4, Etv1, Fam76b, Fat3, Fbxl3, Fbxo11, Fhip2a, Foxj3,
Foxp2, Frs2, Fubp1, Fubp3, Gabra6, Gabrb3, Gfod1, Gk, Glcci1, Gpc5, Gpm6a, Grip2, Hif1an, Hivep2, Hnrnpa2b1, Impact, Inpp4b, Ipo5, Jarid2, Kank4, Kansl1, Kbtbd2, Kctd6, Kdm2b, Lcorl,
Lin9, Lmo4, Lpar1, Lrp12, Magi1, Map2k6, Mapk1ip1l, Mapre2, Marf1, Mat2a, Mbtd1, Med13l, Mef2c, Mfap3l, Mfsd2a, Mier3, Mindy4, Mkx, Mllt3, Mtdh, Mylip, Nalf1, Ndfip2, Ndrg3, Nfia,
Nfyb, Npas3, Nrbf2, Nrg3, Ntf3, Olfm1, Onecut2, Otud4, Pak5, Pde10a, Pdp1, Pfn2, Phip, Pias1, Pip4p2, Plagl2, Pnkd, Pparg, Ppp3cb, Prickle1, Prpf4b, Prr16, Ptges3, Ptpn12, Qki,
Rab11a, Rab21, Rab2b, Rap2a, Rapgef2, Raver2, Rbm26, Rin2, Rnf111, Rnf6, Rock1, Rsbn1, Satb2, Scn4b, Sema6d, Septin11, Serbp1, Serp1, Sh3kbp1, Skil, Slc12a2, Slc23a2, Slc4a4, Slitrk5, Snap25,
Snrk, Socs6, Sp3, Sp4, Srpk2, St8sia4, Sv2a, Syncrip, Syt1, Taf5, Tbr1, Tceal8, Tcerg1, Tfam, Tia1, Tjp1, Tmeff1, Tnrc6a, Tnrc6b, Togaram1, Trak2, Trim8, Trp53inp1, Ttpal, Uba2,
Ube2d3, Ubr1, Ubxn4, Ubxn7, Vezf1, Vps37a, Wipf1, Wipf2, Wsb1, Wtap, Ypel5, Ythdf3, Zbtb11, Zfhx4, Zfp148, Zfp516, Zfp592, Zfp704, Zfp711, Zfpm2, Zmat2, Znfx1

Regulator: mmu-miR-669k-3p
